Organism: Saccharomyces cerevisiae S288C
Source: Saccharomyces Genome Database phenotype annotations

Genes whose perturbation gives this phenotype (1):
- REG1 (protein phosphatase regulator REG1): reduction of function, classical genetics PMID:6988675

Phenotype: respiratory metabolism: increased rate (ethanol)
Parent terms: is a respiratory metabolism: increased rate
